Organism: Homo sapiens
Source: Harmonizome dataset DISEASES Curated Gene-Disease Association Evidence Scores
Set type: disease
Association: gene-disease associations by integrating evidence from manual literature curation
Measurement: association by literature curation

Genes (14):
APOE, MAPT, GSK3B, SORL1, PSEN2, PSEN1, APP, CTSD, GSK3A, ADAM10, PPP5C, PLD3, RALGPS2, SNCA

Gene list: dementia
An acquired organic mental disorder with loss of intellectual abilities of sufficient severity to interfere with social or occupational functioning. The dysfunction is multifaceted and involves memory, behavior, personality, judgment, attention, spatial relations, language, abstract thought, and other executive functions. The intellectual decline is usually progressive, and initially spares the level of consciousness. (Experimental Factor Ontology, EFO_0003862)
